Organism: Saccharomyces cerevisiae
Source: YeastEnrichr library GO Molecular Function 2018
Set type: genes annotated to a Gene Ontology molecular function

Genes (15):
DBF4, MOB2, DPB11, SSK1, SLI15, CAK1, RPP2B, SNF4, LST8, ATG17, RPP1B, RPP2A, STD1, RPP1A, CKS1

Gene set: protein kinase activator activity (GO:0030295)
